GO term: L-phosphoserine phosphatase activity
Species: Xenopus laevis
Database: Gene Ontology annotations
Description: Catalysis of the reaction: O-phospho-L-serine + H2O = L-serine + phosphate, on a free amino acid.
Identifier: GO:0036424
Parent terms: is a phosphatase activity
Aspect: molecular function
Evidence codes: IEA electronic annotation

Genes annotated directly (2):
- psph.L (phosphoserine phosphatase L homeolog): enables, IEA
- psph.S (phosphoserine phosphatase S homeolog): enables, IEA
